mitochondrial complex III deficiency nuclear type 7
Rattus norvegicus, Alliance of Genome Resources disease annotations

A mitochondrial complex III deficiency that has material basis in homozygous mutation in the UQCC2 gene on chromosome 6p21.

Identifier: DOID:0080116
Synonyms: MC3DN7
Parent terms: is a mitochondrial complex III deficiency
Evidence codes: IEA electronic annotation

Associated genes (2):
- Uqcc1-ps1 (ubiquinol-cytochrome c reductase complex assembly factor 1, pseudogene 1): implicated via orthology, IEA based on UQCC2 (Hsa)
- Uqcc2 (ubiquinol-cytochrome c reductase complex assembly factor 2): implicated via orthology, IEA based on UQCC2 (Hsa)
